Organism: Homo sapiens
Source: GenCC gene-disease validity submissions

Genes (1):
- FOXE1 (forkhead box E1): moderate (autosomal recessive, Ambry Genetics); definitive (autosomal recessive, ClinGen) PMID:9697704 PMID:9697705; strong (autosomal recessive, Labcorp Genetics (formerly Invitae)) PMID:9697704 PMID:9697705; limited (autosomal recessive, Laboratory for Molecular Medicine); 3 more

Disease: Bamforth-Lazarus syndrome
Identifier: MONDO:0009437
